Gene list: PMC5380184 F2
Species: Homo sapiens
Database: Enrichr library PFOCR Pathways 2023
Study: PMC5380184
Set type: genes read from a pathway figure of a published paper
Resource: https://pfocr.wikipathways.org/

Genes (17):
- BMP4 (bone morphogenetic protein 4)
- CSF2 (colony stimulating factor 2)
- CXCL8 (C-X-C motif chemokine ligand 8)
- CYP1A1 (cytochrome P450 family 1 subfamily A member 1)
- DNM1L (dynamin 1L)
- FIS1 (fission, mitochondrial 1)
- GCLM (glutamate-cysteine ligase modifier subunit)
- ID1 (inhibitor of DNA binding 1)
- ID2 (inhibitor of DNA binding 2)
- IFNG (interferon gamma)
- OGG1 (8-oxoguanine DNA glycosylase)
- PDGFA (platelet derived growth factor subunit A)
- SMAD6 (SMAD family member 6)
- SRXN1 (sulfiredoxin 1)
- STC2 (stanniocalcin 2)
- TGFB1 (transforming growth factor beta 1)
- TNF (tumor necrosis factor)
